Organism: Candida albicans SC5314
Source: Gene Ontology annotations
Aspect: molecular function
Evidence codes: IMP mutant phenotype

Genes annotated directly (1):
- HAK1 (Hak1p): enables, IMP PMID:34066565

GO term: potassium:proton symporter activity
Enables the transfer of a solute or solutes from one side of a membrane to the other according to the reaction: K+(out) + H+(out) = K+(in) + H+(in).
Identifier: GO:0015387
Synonyms: potassium:hydrogen symporter activity
Parent terms: is a potassium ion transmembrane transporter activity; is a solute:proton symporter activity
